GeneRIF Biological Term Annotations
Organism: Homo sapiens
Source: Harmonizome
Statements describing functions of genes distilled from biomedical publications

HSF2, HSF4 (hsf4a)
ABL1, CKS2, CLOCK, LEPR, MYD88 (deltact)
AHSG, CST3, IL18 (cystatinc)
H2AX, PPP4C, PPP4R2, RAD51, PPP4R3B (pp4r2)
MT-TR, NLN, SERPINC1, THOP1 (swap)
NTRK3, SHC4 (kinaseactivitydependent)
PRELP, UCP2 (inhuman)
CALCRL, RAB11FIP1, RAB4A (rcp)
APOE, NPPB (cve)
CYP11B2, IL10 (aagc)
LIG1, LIG3 (htd114)
SMN1, SMN2 (hird)
H19, RIOX2 (mdig)
EVC, EVC2 (weyer)
ADCYAP1, INHBA (superovulation)
GABBR1, GABBR2 (gbr2)
ACE, LNPEP (inhibitorbinding)
CD40, EGFR, IGF1, IGF1R, IGF2, INSR (ira)
HERC2, OCA2, SLC45A2 (colours)
DNASE2B, HSF4, UOX (dlad)
HSF4, MAPK14 (hsf4b)
CLU, TTN (linke)
ATG16L1, IRGM, ITLN1, ITLN2, SLAMF1 (itln1; intelectin 1 (galactofuranose binding).  (NCBI Entrez Gene Database, 55600))
ATM, EIF3E, MCM7, MIF4GD (int6)
CHAF1A, PCNA (pcnamediated)
ACADVL, HADHA (lchad)
CCR1, CREB3 (lkn1dependent)
CNOT6, RARA, CNOT9, ZNF335 (rcd1)
HPGD, NQO1, VDR (mcf10f)
ALX1, RAB11FIP3, RARA (cart1)
